GO term: positive regulation of striated muscle contraction
Species: Macaca mulatta
Database: Gene Ontology annotations
Description: Any process that activates or increases the frequency, rate or extent of striated muscle contraction.
Identifier: GO:0045989
Synonyms: up regulation of striated muscle contraction; up-regulation of striated muscle contraction; upregulation of striated muscle contraction
Parent terms: is a regulation of striated muscle contraction; is a positive regulation of muscle contraction
Regulates: positively regulates striated muscle contraction
Child terms with annotated genes: positive regulation of fast-twitch skeletal muscle fiber contraction (2); positive regulation of cardiac muscle contraction (4)
Aspect: biological process
Evidence codes: IEA electronic annotation

Genes annotated directly (1):
- TTN (titin): involved in, IEA

Further genes annotated to more specific terms (6):
ACE2, ACTN3, ATP2A1, KCNQ1, NPPA, RGS2
